Carpenter syndrome 1
Rattus norvegicus, Alliance of Genome Resources disease annotations

A Carpenter syndrome that has material basis in homozygous mutation in the RAB23 gene on chromosome 6p11.

Identifier: DOID:0061098
Synonyms: CRPT1; RAB23-RELATED CARPENTER SYNDROME
Parent terms: is a autosomal recessive disease; is a Carpenter syndrome
Evidence codes: IEA electronic annotation

Associated genes (1):
- Rab23 (RAB23, member RAS oncogene family): implicated via orthology, IEA based on RAB23 (Hsa), Rab23 (Mmu), rab23 (Dre)
